Organism: Homo sapiens
Source: Enrichr library Rummagene kinases
Set type: gene sets mined from supplementary tables of open-access papers
Resource: https://rummagene.com/

Genes (246):
ACER3, ACTB, ACTN1, ACTR2, AK9, AMFR, ANK1, ANKRD28, ANO2, AP2S1, ARHGAP21, ARHGEF12, ARL8B, ARMC3, ASAP1, ASH1L, ATAD2B, ATG4C, ATL1, ATP2C1, ATP5MG, ATP5MGL, ATP8A1, B4GALT6, BABAM2,
BCAP31, BIN2, BIRC6, BMP2K, BPTF, BRWD1, C1GALT1, CANX, CAP1, CASP3, CCDC7, CCNI, CCPG1, CD47, CD63, CD9, CEP128, CHD9, CLCN3, CLEC16A, CLIC1, CLTC, CLU, CNTLN, COG3,
COPA, CTNNAL1, CTSA, CTTN, CUX1, DAAM1, DAB2, DCAF6, DCAKD, DCUN1D1, DDX6, DENND1B, DENND4A, DMTN, DMXL1, DNAJC6, DNAJC9, EGF, EHD1, EIF4B, EIF4G2, ELF1, EMC2, EMP3, EPB41L3,
ERBIN, F11R, FER, FGD4, FGFR1OP2, FLNA, FNTA, FUT8, FYB1, GMFG, GMPR, GNB5, GP6, GPATCH2L, GPCPD1, GRHL1, GRK3, GSAP, GUCY1A1, GUCY1B1, GYPC, HEATR5A, HIF1A, HK1, HNRNPLL,
HTATIP2, HTT, INTS8, IQGAP2, IRAK3, ITFG1, ITGA2B, ITGB3, ITGB3BP, ITM2B, ITPRID2, JAM3, KALRN, KCTD20, KIF2A, KMT2C, LCOR, LRBA, LRRC8B, LTBP1, MAN2A1, MAP3K5, MAP4K5, MAPK1, MAPKAPK2,
MATR3, MFSD11, MINK1, MINPP1, MKRN1, MKRN4P, MMRN1, MPP7, MSN, MTM1, MTMR10, MYH9, MYLK, MYO5A, NBAS, NCKAP1, NCOA1, NME7, NNT, NRDC, NT5C3A, NUCB2, P2RX1, PAPOLA, PARVB,
PCMT1, PDCD11, PDE5A, PFN1, PHF20L1, PHKB, PICALM, PIGN, PIK3CB, PKHD1L1, PKN2, PLEK, PPP2R5A, PRKAR1A, PRKAR1B, PRKCA, PROS1, PSAP, PSTPIP2, PTPN4, PTPRA, QTMAN, RAD23B, RANBP9, RARS2,
RBM39, RHOBTB1, RLF, RNF216, RPL21, RPS26, RPS26P11, RTN4, SAV1, SCYL2, SENP7, SERINC3, SESTD1, SKAP2, SLC2A14, SLC2A3, SLC35D2, SLC44A2, SLMAP, SMARCC1, SMC3, SNX3, SSH2, STAU1, STK26,
STOM, STXBP2, TAF10, TAOK1, TBC1D14, TENT2, TGFB1, THBS1, THOC2, TLK1, TLN1, TM6SF1, TM9SF2, TMEM106C, TMEM64, TNFSF4, TNIK, TRAK2, TREML1, TRIM24, TRIP11, TRPM7, TTC33, TTC7B, TUT4,
UBE2B, UBE2D2, UBE2D3, UBE2F, UBE3A, UGP2, USP10, USP33, UTRN, UTY, VDAC3, VPS13B, VPS8, VRK1, WDFY1, WDR1, WNK1, XPO7, ZCCHC17, ZCCHC2, ZMYM2

Set: PMC5765118-41598 2017 18985 MOESM4 ESM.xlsx-S3B IR COLL-Unnamed 3 INSR
Study: PMC5765118
